Organism: Homo sapiens
Source: Enrichr library Orphanet Augmented 2021
Set type: genes associated with a disease
Resource: http://www.orphadata.org/

Genes (100):
- UBR5 (ubiquitin protein ligase E3 component n-recognin 5)
- CHD9 (chromodomain helicase DNA binding protein 9)
- ZNF644 (zinc finger protein 644)
- VIRMA (vir like m6A methyltransferase associated)
- WRN (WRN RecQ like helicase)
- TRIP11 (thyroid hormone receptor interactor 11)
- PIK3C2A (phosphatidylinositol-4-phosphate 3-kinase catalytic subunit type 2 alpha)
- RAB3GAP2 (RAB3 GTPase activating non-catalytic protein subunit 2)
- CEP350 (centrosomal protein 350)
- SKIC3 (SKI3 subunit of superkiller complex)
- WDR36 (WD repeat domain 36)
- ANKRD17 (ankyrin repeat domain 17)
- AFF4 (ALF transcription elongation factor 4)
- MTR (5-methyltetrahydrofolate-homocysteine methyltransferase)
- KTN1 (kinectin 1)
- ZBTB41 (zinc finger and BTB domain containing 41)
- COG6 (component of oligomeric golgi complex 6)
- SBNO1 (strawberry notch homolog 1)
- KRIT1 (KRIT1 ankyrin repeat containing)
- NEK1 (NIMA related kinase 1)
- ZBED6 (zinc finger BED-type containing 6)
- UBA6 (ubiquitin like modifier activating enzyme 6)
- CUL5 (cullin 5)
- ASCC3 (activating signal cointegrator 1 complex subunit 3)
- DIS3 (DIS3 exosome endoribonuclease and 3'-5' exoribonuclease)
- MTREX (Mtr4 exosome RNA helicase)
- DHX36 (DEAH-box helicase 36)
- PIKFYVE (phosphoinositide kinase, FYVE-type zinc finger containing)
- CEP290 (centrosomal protein 290)
- CDC27 (cell division cycle 27)
- ZMYM4 (zinc finger MYM-type containing 4)
- TAOK1 (TAO kinase 1)
- SMARCA5 (SNF2 related chromatin remodeling ATPase 5)
- RIF1 (replication timing regulatory factor 1)
- AHCTF1 (AT-hook containing transcription factor 1)
- POLK (DNA polymerase kappa)
- IPO7 (importin 7)
- USP34 (ubiquitin specific peptidase 34)
- RLIM (ring finger protein, LIM domain interacting)
- CEP170 (centrosomal protein 170)
- OPA1 (OPA1 mitochondrial dynamin like GTPase)
- MATR3 (matrin 3)
- ERCC6L2 (ERCC excision repair 6 like 2)
- USO1 (USO1 vesicle transport factor)
- ANKIB1 (ankyrin repeat and IBR domain containing 1)
- EXOC5 (exocyst complex component 5)
- MKLN1 (muskelin 1)
- TRPM7 (transient receptor potential cation channel subfamily M member 7)
- CPSF2 (cleavage and polyadenylation specific factor 2)
- PANK3 (pantothenate kinase 3)
- PTPN11 (protein tyrosine phosphatase non-receptor type 11)
- NAA35 (N-alpha-acetyltransferase 35, NatC auxiliary subunit)
- TASOR2 (transcription activation suppressor family member 2)
- BDP1 (BDP1 general transcription factor IIIB subunit)
- SMARCAD1 (SNF2 related chromatin remodeling ATPase with DExD box 1)
- FER (FER tyrosine kinase)
- TNPO1 (transportin 1)
- RANBP2 (RAN binding protein 2)
- CLTC (clathrin heavy chain)
- TRIP12 (thyroid hormone receptor interactor 12)
- SLC30A9 (solute carrier family 30 member 9)
- DNM1L (dynamin 1L)
- MED13 (mediator complex subunit 13)
- CAND1 (cullin associated and neddylation dissociated 1)
- NBAS (NBAS subunit of NRZ tethering complex)
- DHX29 (DExH-box helicase 29)
- ZFR (zinc finger RNA binding protein)
- PDS5A (PDS5 cohesin associated factor A)
- USP9X (ubiquitin specific peptidase 9 X-linked)
- UBR1 (ubiquitin protein ligase E3 component n-recognin 1)
- MIB1 (MIB E3 ubiquitin protein ligase 1)
- GIGYF2 (GRB10 interacting GYF protein 2)
- RC3H2 (ring finger and CCCH-type domains 2)
- LARP4 (La ribonucleoprotein 4)
- AKAP11 (A-kinase anchoring protein 11)
- STRN3 (striatin 3)
- ROCK2 (Rho associated coiled-coil containing protein kinase 2)
- IBTK (inhibitor of Bruton tyrosine kinase)
- ANKRD26 (ankyrin repeat domain 26)
- VEZT (vezatin, adherens junctions transmembrane protein)
- ARFGEF2 (ARF guanine nucleotide exchange factor 2)
- RAB3GAP1 (RAB3 GTPase activating protein catalytic subunit 1)
- SCYL2 (SCY1 like pseudokinase 2)
- DMXL1 (Dmx like 1)
- MYO9A (myosin IXA)
- EEA1 (early endosome antigen 1)
- PHF3 (PHD finger protein 3)
- HECTD1 (HECT domain E3 ubiquitin protein ligase 1)
- TPR (translocated promoter region, nuclear basket protein)
- CHM (CHM Rab escort protein)
- USP47 (ubiquitin specific peptidase 47)
- FNDC3A (fibronectin type III domain containing 3A)
- LTN1 (listerin E3 ubiquitin protein ligase 1)
- SNX13 (sorting nexin 13)
- USP45 (ubiquitin specific peptidase 45)
- ZZZ3 (zinc finger ZZ-type containing 3)
- TAF2 (TATA-box binding protein associated factor 2)
- UBR3 (ubiquitin protein ligase E3 component n-recognin 3)
- HBS1L (HBS1 like translational GTPase)
- AQR (aquarius intron-binding spliceosomal factor)

Gene set: Cataract-intellectual disability-hypogonadism syndrome ORPHA:1387
